Organism: Homo sapiens
Source: Harmonizome dataset PFOCR Pathway Figure Associations 2023
Set type: pathway

Genes (10):
- BUB3 (BUB3 mitotic checkpoint protein)
- CDC20 (cell division cycle 20)
- SKP2 (S-phase kinase associated protein 2)
- PCNA (proliferating cell nuclear antigen)
- CDK2 (cyclin dependent kinase 2)
- SMAD4 (SMAD family member 4)
- ATM (ATM serine/threonine kinase)
- SMAD3 (SMAD family member 3)
- ATR (ATR checkpoint kinase)
- CDK7 (cyclin dependent kinase 7)

Gene set: PMC3148828__F4
KEGG pathway: cell cycle (Pathway Figure Optical Character Recognition, )
Study: PMC3148828
Link: https://pfocr.wikipathways.org/figures/PMC3148828__F4.html
